Gene list: negative regulation of organ growth (GO:0046621)
Species: Drosophila melanogaster
Database: FlyEnrichr library GO Biological Process GeneRIF Predicted zscore
Set type: genes predicted for the term from their co-expression with genes already linked to it

Genes (44):
- Psi (P-element somatic inhibitor)
- Tlk (Tousled-like kinase)
- tara (taranis)
- Kdm2 (Lysine demethylase 2)
- kug (kugelei)
- hang (hangover)
- Rok (Rho kinase)
- babo (baboon)
- spen (split ends)
- fs(1)h (female sterile (1) homeotic)
- east (enhanced adult sensory threshold)
- Taf4 (TBP-associated factor 4)
- pzg (putzig)
- mask (multiple ankyrin repeats single KH domain)
- PDZ-GEF (PDZ domain-containing guanine nucleotide exchange factor)
- DCP2 (Decapping protein 2)
- rin (rasputin)
- kuz (kuzbanian)
- Wnt5 (Wnt oncogene analog 5)
- Ge-1 (Ge-1)
- pps (protein partner of snf)
- psq (pipsqueak)
- osa (osa)
- wge (winged eye)
- aop (anterior open)
- Polr2A (RNA polymerase II subunit A)
- pod1 (pod1 coronin)
- Ino80 (INO80 complex subunit)
- dx (deltex)
- Sos (Son of sevenless)
- enok (enoki mushroom)
- nej (nejire)
- H (Hairless)
- jing (jing)
- rno (rhinoceros)
- Gug (Grunge)
- mahe (maheshvara)
- Nup153 (Nucleoporin 153kD)
- cnk (connector enhancer of ksr)
- mld (molting defective)
- DIP2 (DISCO Interacting Protein 2)
- Spc105R (Spc105-related)
- sqd (squid)
- kto (kohtalo)
